Organism: Mus musculus
Source: MSigDB 2026.2.Mm, Mammalian Phenotype Ontology

Members (8):
- Kcnab1 (potassium voltage-gated channel, shaker-related subfamily, beta member 1)
- Cntnap2 (contactin associated protein-like 2)
- Il6 (interleukin 6)
- Drd1 (dopamine receptor D1)
- Slc17a7 (solute carrier family 17 (sodium-dependent inorganic phosphate cotransporter), member 7)
- Tmem59 (transmembrane protein 59)
- Grm5 (glutamate receptor, metabotropic 5)
- Epha6 (Eph receptor A6)

Gene list: MP_ABNORMAL_INHIBITORY_LEARNING
anomaly in the process by which a subject learns to suppress a prior learned response
Exact source: MP:0020340
